Organism: Homo sapiens
Source: Enrichr library Rummagene signatures
Set type: gene sets mined from supplementary tables of open-access papers
Resource: https://rummagene.com/

Labelled down (38):
- AASS (aminoadipate-semialdehyde synthase)
- ABCA9 (ATP binding cassette subfamily A member 9)
- ANGPT1 (angiopoietin 1)
- APCDD1 (APC down-regulated 1)
- ARHGAP18 (Rho GTPase activating protein 18)
- CASP1 (caspase 1)
- CCN2 (cellular communication network factor 2)
- CD200 (CD200 molecule)
- CHODL (chondrolectin)
- CSRNP3 (cysteine and serine rich nuclear protein 3)
- ENTPD1 (ectonucleoside triphosphate diphosphohydrolase 1)
- ETV1 (ETS variant transcription factor 1)
- FMO4 (flavin containing dimethylaniline monoxygenase 4)
- GAB1 (GRB2 associated binding protein 1)
- GBP1 (guanylate binding protein 1)
- GBP2 (guanylate binding protein 2)
- GBP3 (guanylate binding protein 3)
- GRIA1 (glutamate ionotropic receptor AMPA type subunit 1)
- IL7 (interleukin 7)
- IQGAP2 (IQ motif containing GTPase activating protein 2)
- KITLG (KIT ligand)
- LAMA2 (laminin subunit alpha 2)
- LYPD1 (LY6/PLAUR domain containing 1)
- MGAT5 (alpha-1,6-mannosylglycoprotein 6-beta-N-acetylglucosaminyltransferase)
- MOXD1 (monooxygenase DBH like 1)
- MYLK (myosin light chain kinase)
- NCKAP5 (NCK associated protein 5)
- NDNF (neuron derived neurotrophic factor)
- PID1 (phosphotyrosine interaction domain containing 1)
- PTCHD4 (patched domain containing 4)
- RASGRF2 (Ras protein specific guanine nucleotide releasing factor 2)
- RASL11A (RAS like family 11 member A)
- RCAN2 (regulator of calcineurin 2)
- SOX6 (SRY-box transcription factor 6)
- SULF1 (sulfatase 1)
- SVEP1 (sushi, von Willebrand factor type A, EGF and pentraxin domain containing 1)
- THBS1 (thrombospondin 1)
- THRB (thyroid hormone receptor beta)

Gene list: PMC7299312-pgen.1008601.s013.xlsx-Down E2 NUP Endo I Endo IV-Unnamed 1
Study: PMC7299312
